# Hearing loss

Organism: Homo sapiens
Source: Enrichr library PheWeb 2019
Set type: genes mapped to variants associated with a trait
Resource: http://pheweb.sph.umich.edu/

Genes (33):
- ADGRL2 (adhesion G protein-coupled receptor L2)
- ARSB (arylsulfatase B)
- C2 (complement C2)
- CHAF1B (chromatin assembly factor 1 subunit B)
- COPRS (coordinator of PRMT5 and differentiation stimulator)
- CORO1A (coronin 1A)
- EPHA5 (EPH receptor A5)
- FAT3 (FAT atypical cadherin 3)
- GRM8 (glutamate metabotropic receptor 8)
- HIVEP3 (HIVEP zinc finger 3)
- KIF1A (kinesin family member 1A)
- MIR3667HG (MIR3667 host gene)
- NELFE (negative elongation factor complex member E)
- NGRN (neugrin, neurite outgrowth associated)
- OR2K2 (olfactory receptor family 2 subfamily K member 2)
- PCDH7 (protocadherin 7)
- PLPP3 (phospholipid phosphatase 3)
- PMEPA1 (prostate transmembrane protein, androgen induced 1)
- PPP1R12C (protein phosphatase 1 regulatory subunit 12C)
- RP11-65D24.2
- SHROOM2 (shroom family member 2)
- SKIC2 (SKI2 subunit of superkiller complex)
- SLC1A7 (solute carrier family 1 member 7)
- SPAG16 (sperm associated antigen 16)
- SPOCK1 (SPARC (osteonectin), cwcv and kazal like domains proteoglycan 1)
- TMEM108 (transmembrane protein 108)
- TMEM132D (transmembrane protein 132D)
- TRIB2 (tribbles pseudokinase 2)
- VSTM2A (V-set and transmembrane domain containing 2A)
- WHR1 (winged helix repair factor 1)
- ZNF462 (zinc finger protein 462)
- ZNF519 (zinc finger protein 519)
- ZNF736 (zinc finger protein 736)
